regulation of the force of heart contraction by cardiac conduction
Sus scrofa, Gene Ontology annotations

A cardiac conduction process that modulates the extent of heart contraction, changing the force with which blood is propelled.

Identifier: GO:0086092
Parent terms: is a regulation of the force of heart contraction; is a cardiac conduction
Aspect: biological process
Evidence codes: IEA electronic annotation

Genes annotated directly (1):
- SLC9A1 (solute carrier family 9 member A1): involved in, IEA
